NONHSAG011091
Homo sapiens, miEAA, NPInter mature

microRNAs (2):
hsa-miR-431-5p, hsa-miR-655-3p
